Disease: Acute Alcohol Sensitivity
Species: Rattus norvegicus
Database: Rat Genome Database disease ontology annotations
Identifier: DOID:9006912
Parent terms: is a Alcohol-Related Disorders
Evidence codes: IMP mutant phenotype; ISO sequence orthology

Genes annotated directly (2):
- Aldh2 (aldehyde dehydrogenase 2 family member): ISO from ClinVar PMID:15902904 | susceptibility, ISO from OMIM
- Pnoc (prepronociceptin): ameliorates, IMP PMID:21223310
